microRNA set: NONHSAG013991
Species: Homo sapiens
Database: miEAA, NPInter mature

microRNAs (2):
hsa-miR-216a-3p, hsa-miR-217-5p
